# DACT3-AS1

Organism: Homo sapiens
Source: Enrichr library lncHUB lncRNA Co-Expression
Set type: genes whose expression correlates most with the named gene across public RNA-seq samples
Resource: https://amp.pharm.mssm.edu/lnchub/

Genes (100):
- ACTA2 (actin alpha 2, smooth muscle)
- ACTG2 (actin gamma 2, smooth muscle)
- ADAM22 (ADAM metallopeptidase domain 22)
- ADGRL3 (adhesion G protein-coupled receptor L3)
- APBB1 (amyloid beta precursor protein binding family B member 1)
- ASB2 (ankyrin repeat and SOCS box containing 2)
- BAG2 (BAG cochaperone 2)
- BMERB1 (bMERB domain containing 1)
- C3orf70 (chromosome 3 open reading frame 70)
- C8orf88 (chromosome 8 open reading frame 88)
- CACNA1C (calcium voltage-gated channel subunit alpha1 C)
- CASQ2 (calsequestrin 2)
- CFL2 (cofilin 2)
- CHRDL2 (chordin like 2)
- CLIP3 (CAP-Gly domain containing linker protein 3)
- CNN1 (calponin 1)
- CNRIP1 (cannabinoid receptor interacting protein 1)
- CRMP1 (collapsin response mediator protein 1)
- CSRP1 (cysteine and glycine rich protein 1)
- DACT3 (dishevelled binding antagonist of beta catenin 3)
- DCHS1 (dachsous cadherin-related 1)
- DCX (doublecortin)
- DENND5A (DENN domain containing 5A)
- DMPK (DM1 protein kinase)
- DNAJB5 (DnaJ heat shock protein family (Hsp40) member B5)
- DNAJC18 (DnaJ heat shock protein family (Hsp40) member C18)
- DPYSL3 (dihydropyrimidinase like 3)
- EMILIN1 (elastin microfibril interfacer 1)
- EPN2 (epsin 2)
- FBXL22 (F-box and leucine rich repeat protein 22)
- FBXL7 (F-box and leucine rich repeat protein 7)
- FERMT2 (FERM domain containing kindlin 2)
- FLNA (filamin A)
- GJC1 (gap junction protein gamma 1)
- GNAO1 (G protein subunit alpha o1)
- GNAZ (G protein subunit alpha z)
- HMCN2 (hemicentin 2)
- IGSF9B (immunoglobulin superfamily member 9B)
- ILK (integrin linked kinase)
- INKA2 (inka box actin regulator 2)
- IRAG1 (inositol 1,4,5-triphosphate receptor associated 1)
- ITGA8 (integrin subunit alpha 8)
- ITGB1BP2 (integrin subunit beta 1 binding protein 2)
- JAM3 (junctional adhesion molecule 3)
- JPH2 (junctophilin 2)
- KANK2 (KN motif and ankyrin repeat domains 2)
- KCNMB1 (potassium calcium-activated channel subfamily M regulatory beta subunit 1)
- LIMS2 (LIM zinc finger domain containing 2)
- LIX1L (limb and CNS expressed 1 like)
- LLGL1 (LLGL scribble cell polarity complex component 1)
- LMOD1 (leiomodin 1)
- LSM11 (LSM11, U7 small nuclear RNA associated)
- MAPK7 (mitogen-activated protein kinase 7)
- MEIS3 (Meis homeobox 3)
- MPRIP (myosin phosphatase Rho interacting protein)
- MRGPRF (MAS related GPR family member F)
- MSRB3 (methionine sulfoxide reductase B3)
- MYH11 (myosin heavy chain 11)
- MYL9 (myosin light chain 9)
- MYLK (myosin light chain kinase)
- MYOCD (myocardin)
- NCAM1 (neural cell adhesion molecule 1)
- NLGN2 (neuroligin 2)
- NT5M (5',3'-nucleotidase, mitochondrial)
- NXPH3 (neurexophilin 3)
- PCSK7 (proprotein convertase subtilisin/kexin type 7)
- PIANP (PILR alpha associated neural protein)
- PKD1 (polycystin 1, transient receptor potential channel interacting)
- PLEKHO1 (pleckstrin homology domain containing O1)
- PLN (phospholamban)
- PNMA1 (PNMA family member 1)
- POMGNT2 (protein O-linked mannose N-acetylglucosaminyltransferase 2 (beta 1,4-))
- POPDC2 (popeye domain cAMP effector 2)
- PPP1R12B (protein phosphatase 1 regulatory subunit 12B)
- PPP1R14A (protein phosphatase 1 regulatory inhibitor subunit 14A)
- PTGES3L (prostaglandin E synthase 3 like)
- RAB23 (RAB23, member RAS oncogene family)
- RAB9B (RAB9B, member RAS oncogene family)
- RASL12 (RAS like family 12)
- REEP1 (receptor accessory protein 1)
- RNF112 (ring finger protein 112)
- RUSC2 (RUN and SH3 domain containing 2)
- SERTM2 (serine rich and transmembrane domain containing 2)
- SLC24A3 (solute carrier family 24 member 3)
- SMTN (smoothelin)
- SPECC1 (sperm antigen with calponin homology and coiled-coil domains 1)
- SPEG (striated muscle enriched protein kinase)
- TAGLN (transgelin)
- TCEAL2 (transcription elongation factor A like 2)
- TGFB1I1 (transforming growth factor beta 1 induced transcript 1)
- TIPE3 (TNF alpha induced protein 8 like 3)
- TMEM240 (transmembrane protein 240)
- TPM2 (tropomyosin 2)
- TRO (trophinin)
- TTLL7 (tubulin tyrosine ligase like 7)
- ULK2 (unc-51 like autophagy activating kinase 2)
- ZBTB47 (zinc finger and BTB domain containing 47)
- ZCCHC24 (zinc finger CCHC-type containing 24)
- ZEB1 (zinc finger E-box binding homeobox 1)
- ZNF853 (zinc finger protein 853)
